Organism: Homo sapiens
Source: Harmonizome dataset TargetScan Predicted Nonconserved microRNA Targets
Set type: microRNA
Association: target gene-microRNA associations predicted using nonconserved miRNA seed sequences
Measurement: association by computational motif search

Genes (68):
PTPRC, LOC100505549, ADO, GNB1, MTUS1, EPM2AIP1, CLDN12, ZBED3, HPSE, NRN1, FAM193B, HS3ST3B1, FBXW11, PRRC2B, CERS1, CD84, OSGIN1, ZNF865, PPP1R13L, LYNX1, CNTNAP3B, SDC2, GSK3A, CNTNAP3, TIMM22,
PRDM16, ACSF3, KIF3B, MUC6, SLC6A12, PIEZO1, CDH22, CALCOCO2, SNX18, CD1E, NSMCE1, TXNDC17, RETREG2, CES2, GABBR2, ZFPM2, CLEC9A, SSTR5, MSR1, LRRC8A, C6orf47, S100A7A, SLC30A9, CRACD, LONRF2,
SOX1, KCNQ3, JHY, ABAT, CDC25A, RNASEH1, CCDC180, RTTN, DGAT1, SLA, EPCIP, ADGRA1, SH2B3, RGS11, MTCL2, TGFBRAP1, MOB3C, APLN

Gene set: hsa-miR-4804-5p
Link: http://www.targetscan.org/cgi-bin/targetscan/vert_70/targetscan.cgi?mirg=hsa-miR-4804-5p
